# ECD (ecdysoneless cell cycle regulator)

Organism: Homo sapiens
Source: TFLink, small- and large-scale evidence

Targets (1):
- GCGR (glucagon receptor)
